Organism: Homo sapiens
Source: Enrichr library Rummagene transcription factors
Set type: gene sets mined from supplementary tables of open-access papers
Resource: https://rummagene.com/

Genes (19):
CALM1, MUC1, DIPK1A, RSBN1, ZMYM6, RABGGTB, PMS1, FCHO1, NUP50, HIPK3, PDLIM5, RPL35A, ASAH1, TMEM151B, GPD1, VDR, SOX4, MED8, MLX

Gene set: PMC3470785-NIHMS377161-supplement-12.pdf-278-SOX4 SOX4
Study: PMC3470785
